# negative regulation of non-canonical inflammasome complex assembly

Organism: Rattus norvegicus
Source: Gene Ontology annotations
Aspect: biological process
Evidence codes: ISO sequence orthology; ISS sequence or structural similarity

Any process that stops, prevents or reduces the frequency, rate or extent of non-canonical inflammasome complex assembly.

Genes annotated directly (1):
- Ogt (O-linked N-acetylglucosamine (GlcNAc) transferase): involved in, ISS; ISO

Identifier: GO:0160076
Parent terms: is a negative regulation of protein-containing complex assembly; part of negative regulation of inflammasome-mediated signaling pathway
Regulates: negatively regulates non-canonical inflammasome complex assembly
